Disease: dystonia 9
Species: Caenorhabditis elegans
Database: Alliance of Genome Resources disease annotations
Description: A dystonia that is characterized by paroxysmal choreoathetosis and progressive spastic paraplegia, with episodes often precipitated by alcohol, fatigue, or emotional stress, and that has material basis in autosomal dominant inheritance of heterozygous mutation in the solute carrier family 2 member 1 (SLC2A1) gene on chromosome 1p34.
Identifier: DOID:0090044
Synonyms: DYT9; episodic choreoathetosis/spasticity; kinesigenic choreoathetosis with episodic ataxia and spasticity; paroxysmal choreoathetosis with episodic ataxia; paroxysmal choreoathetosis with spasticity
Parent terms: is a autosomal dominant disease; is a glucose transporter type 1 deficiency syndrome; is a dystonia; is a Muscle Spasticity
Evidence codes: IEA electronic annotation

Associated genes (6):
- F53H8.3 (Major facilitator superfamily (MFS) profile domain-containing protein): implicated via orthology, IEA based on SLC2A1 (Hsa)
- K08F9.1 (Major facilitator superfamily (MFS) profile domain-containing protein): implicated via orthology, IEA based on SLC2A1 (Hsa)
- R09B5.11 (Facilitated glucose transporter homolog): implicated via orthology, IEA based on SLC2A1 (Hsa)
- fdgt-1 (Facilitated glucose transporter protein 1): implicated via orthology, IEA based on SLC2A1 (Hsa)
- F13B12.2 (Major facilitator superfamily (MFS) profile domain-containing protein): implicated via orthology, IEA based on SLC2A1 (Hsa)
- C35A11.4 (Major facilitator superfamily (MFS) profile domain-containing protein): implicated via orthology, IEA based on SLC2A1 (Hsa)
